Organism: Homo sapiens
Source: Harmonizome dataset Roadmap Epigenomics Cell and Tissue Gene Expression Profiles (part 2 of 2)
Set type: cell type or tissue
Association: gene-cell type or tissue associations by differential expression of gene across cell types and tissues
Measurement: gene expression by RNA-seq

High expression, continued:
RAE1, GAB2, ZBTB46, ATF2, MBLAC1, GNPTAB, CABP7, AMN1, SPACA9, BAP1, DCAF1, MAP3K12, SIRT4, TTL, BCAS3, PPP3CA, ASPHD1, FAM50B, TSC1, MTUS2, SYMPK, ZFYVE1, STAU2, ZNF211, GPR135,
PLEKHG5, TSNAXIP1, KCNC3, CPLANE1, POLDIP3, KLHL36, EMID1, VPS9D1, ZBED11, ZNF33B, PTPRA, GGA3, L3MBTL2, QTRT1, PDE6D, UCKL1, CCDC157, SV2A, ZNF510, BCL11B, TSPAN14, TTC36, PUM1, ELAPOR1, CCDC24,
MYLK2, SAP130, KCTD16, PNMA8A, ANKS3, MEGF9, BTBD10, TUBGCP2, DGCR8, TRIM28, STX7, NELFA, LMBR1L, HPX, CAND2, ZFP62, FKBP8, YWHAQ, ABCA2, PRRT1, MORN3, MSL1, MAP1LC3A, C6orf52, C8orf82,
CASP2, ZNF532, CEP131, SHISA9, KCNN3, TMEM74B, HES7, VWCE, CNPPD1, SRSF12, C1orf21, PRAF2, STRADA, SLC1A1, RFX1, USP30, BAHCC1, BSDC1, IFT172, NYNRIN, SLC13A3, RAPGEF1, LNX1, SEMA4A, ZNF568,
SPATA7, RBM4, PRUNE1, SPATA2, LINC01560, AP2M1, RAPGEFL1, CPNE2, ZSWIM9, CASK, BBS1, MAGED1, CAMK2N2, ZNF596, HEATR5B, USP49, MCF2, KDM5C, SPOCK1, GRK4, SPIN2A, CEACAM19, GRINA, PCDH9, ZC3H3,
CORO7, TMEM94

Low expression (1738):
MAGT1 ZBTB7B SLC25A37 TMEM35B PLSCR1 BDH2 MAP7D3 TMEM243 ELF1 SLC35D2 SUCLG2 TRIM5 TRIM21 ATRAID RBM43 PAFAH2 CRYZ TTC12 GYG1 NFKB2 FMO4 CYP20A1 ENOSF1 UBAC2 AGTRAP
TAF8 TYW3 MYL12A CD164 TMEM63A PRCP PLIN3 ZC3HAV1 REEP4 C3orf52 EFNA4 S100A13 SNAP23 EFCAB14 FGGY CREB3L2 PRXL2C ACSF2 ADSS1 AP3B1 HADHB CASP7 RREB1 DPY19L4 CD58
HFE NUBP1 NMI STN1 LACTB2 PARP4 NLRX1 CHRAC1 PDLIM5 C1RL ATF3 STK17B UNC93B1 TRIM25 ANXA11 IRF3 YBX3 THEM4 STK3 CUTC TGDS RAB9A SEC11A PRICKLE3 ELP4
NUDT7 METTL23 TLCD1 SMIM3 STEAP3 STXBP3 SDHD FYCO1 METTL15 EIF2D NEK7 RDH10 DERA SCPEP1 B3GLCT HIGD2A CCDC102A FAH INPPL1 KCTD9 MAPKAPK3 AFF1 ADGRE5 CGRRF1 ZBTB42
GPR157 CDKN1A HAUS4 SYDE2 NXT2 HIBADH CHD1L CTSC ZNF600 NFKBIB SPATA24 USP45 CDC14A DCTD DCPH1 GRAMD2B GPBP1L1 DECR1 GINM1 ATP6V0E1 SZRD1 APOL2 PRDX6 HAL NFE2L2
CMTM6 NUP37 DNAJC25-GNG10 SERTAD1 CMC4 SPCS1 PDLIM2 TRIM56 HMG20B MTMR10 ZNF563 ANXA2 DNAJC25 GNG5 GNG10 VAMP3 PEX2 SGMS2 TIMP1 TMBIM1 TNFRSF1A AGPAT2 OSTC AMPD3 POC1B
LRR1 SUMF1 ALG5 FAS SMAD3 NT5C SDF2L1 ZCCHC9 ANXA7 MAT2B CAPZA1 PRR13 APOBEC3D HSDL2 TRAM2 SYPL1 TRAM1 RAP2C TPMT NFKBIZ MTCP1 TSEN15 VASP SPTLC1 TJP2
APOBEC3C EML3 OMA1 TNFRSF10B TMEM106A RPA3 TBC1D8B NPC2 SSBP1 CTDSP1 ANO7 AK2 ABHD15 APOBEC3F TAPBP TRIM6-TRIM34 DPM1 AGA GM2A FDX1 SNX5 CIB1 LIMS1 PPP1R3B TRIM34
CD99 FRRS1 RHOD PI4K2B RABGGTB STAT3 TMEM165 CLIC1 BCL2L12 LAMP2 UNC50 GSTO1 MOB3C CPT2 PNP TSACC ARL1 P4HA1 RHOQ MIS12 MIX23 FAM162A ETFA PHF11 PARP14
HDAC1 ERBIN CA13 MCCC2 REEP3 NUDCD2 EIF4H RIPK2 CEP20 CAST SSR3 TMEM126B PSMB1 DRAM1 CASP6 SLC4A2 CDNF PNRC2 TMEM170A RCN1 TMCO4 TENT5A S100A6 LEPROT RER1
PHLDA2 EMP3 SLC12A4 TGFBR3 HLA-DMA PSMA3 CPOX NKX3-1 NEDD1 TPP1 CAAP1 SLC71A2 PLEKHA4 GSDMD H4C8 TMEM253 ARPC1B IL6ST RNF114 CRYBG3 REST ALDH9A1 ANXA5 GDF15 ZDHHC12
DTX3L FZD6 RFXANK PDHB ACOT13 COX11 PBXIP1 SUGCT SMAGP BLOC1S5 ELK3 H1-2 RAP1B SEPTIN2 FGFR1OP2 TMED5 MESD SCAMP2 TACO1 PPA2 TOMM6 GPR108 BBX NDUFV2 COMMD10
SPX IRF2 PIGP IL17RA FMOD ZFAND6 IL18R1 LRP10 TMEM123 APOBEC3B ZC3H12A PGGT1B RIOX2 PRKCD PARP9 DHRS4 GSTZ1 IKBIP DLEU1 CLN5 HESX1 STAT1 TNFSF13B BET1 FAM111A
RILP LPIN3 RILPL2 TMBIM4 EOGT CPNE8 AIDA ANXA4 RBBP7 EAF2 STAT6 CNFN ARHGAP10 POLR2C PIGN ANAPC16 TMED10 SLFN12 NPM1 SETD9 SLC67A1-AS TMX1 PCK2 SLC67A1 S100A11
TNFAIP3 PTHLH TMEM248 SNAPC1 CEBPB TMEM230 ADAMTSL5 HAT1 TXNDC12 GADD45A UHMK1 RAB38 ITGB1 LMAN1 FKBP14 ANP32E NIPSNAP2 C19orf53 CYREN XBP1 TRMT10A TRIAP1 LDLRAP1 SHQ1 NMD3
BABAM2 CIAO2A RINL PRELID3B ZNF267 APRT SNRPG DSN1 SHC1 IRAK4 HEXIM1 UAP1L1 METTL25 SRPRA ORAI3 NAA50 TNFRSF12A MOV10 SP110 WASHC4 ARAF BCL3 ACTL6A SS18 SFT2D1
FHOD1 LAP3 TNIP2 VDR MAPKAPK2 RASSF3 CASP8 PIGA EHD4 B3GNT9 YES1 FXN NIP7 WDR53 TMEM33 PCTP ECI2 MYCBP RNASEL ZFP36L2 POFUT3 RYK ABHD4 ITGAE PDK3
C12orf60 C14orf119 BAG3 TFB1M KHNYN TNFRSF10A POLR2J CAMKMT ALDH1A2 PTTG1IP HSPA5 ADA SPART GFI1 PRICKLE4 ASL ARHGAP12 CCR7 APEX2 GBP1 NDUFA7 DRC12 REXO2 JDP2 SLC25A43
SERPINB1 PARL POC1B-GALNT4 XYLT2 FMO5 MDM2 EMC2 B2M PNPT1 SLC25A13 GMNN PSMG1 C1GALT1C1 EPS8L2 IQGAP1 NTPCR IMMP2L TACC1 PHACTR2 STBD1 ELOVL1 C2orf76 PPP2R1B MAGOH TMED2
SERF2 SPCS3 EMC7 H2BC4 GCLM LY75 TMPRSS3 APLF PIEZO1 TRIM22 PMAIP1 EIF5A PALS1 MOB1A RRBP1 PGGHG NAT1 LITAF MTRR M6PR TGIF1 APOBEC3G NCK1 PDIA3 ANO6
ILRUN IL13RA1 FAM120A SULT2B1 NIBAN1 SDC4 HLA-C LDHA FECH NHLRC4 RECQL RHOA LYPLAL1 SLFN13 C1QTNF12 C1R DARS1 ORMDL2 ADK CHURC1 CCNY VPS4B NOC3L AEN PDIA5
SCAF11 SERTAD3 GAR1 ZNHIT6 RNF135 RAB32 ESYT1 CNOT11 DNAJB11 PDLIM1 GALNT4 LY75-CD302 NKAP NAA38 DOCK5 ARNT DNMBP DDIT4 CNIH1 CBLN3 DIAPH2 MANBA LCAT TTC8 AVPI1
B4GALT1 DTWD2 CLCN5 ZNF321P HSD17B8 CDK2 KYNU TSLIG1 PPP1R13L CD9 CD44 TRIP6 IRF1 SLC33A1 SLC2A4 TNFRSF10D S100A10 H2AC6 DPH6 ZMYM6 GBE1 FXYD5 GGACT TMA16 GJA9
RELB ETF1 LPCAT2 RPF2 PSMA1 SLC30A1 SP1 HOMEZ ADGRE2 PSMB9 MTAP ZMPSTE24 ATL3 MRRF ISG15 COPZ2 PLS1 PDCL3 SYAP1 AHNAK CCDC25 VAMP7 TRIM38 DUSP5 SNX33
ADAMTSL4 AAMDC PTER UBE2G2 NSMCE2 ISG20 C9orf85 ALDH1A1 TMEM45A MGST2 S100A4 CREM CUL4A POLR2K ERLIN2 LRRC69 RHBDD1 SHKBP1 EFR3A SMARCD2 TRIM6 RIPK1 DRAM2 ANXA1 TSPAN10
EFHD2 CDYL PACSIN2 PHYH MBNL3 ERMAP HMGCL PPARA FAM227B GTF2A2 RAB11FIP1 TMEM126A DLG1 TLR3 TMEM87A PSMC2 CGAS INTS14 PSMG2 CPPED1 NOD1 CFAP45 WASF2 GIPR C5orf15
RNF213 RTRAF LPCAT3 CCNE1 BCKDHB NOL10 RPGR PDCD10 IL23A NUDT15 CEPT1 CSRNP1 HLA-F TEX30 TMEM14C SDE2 ATXN1L SMIM20 TOR1AIP1 POLD4 XRCC4 TVP23B RNF7 NACC2 RWDD4
AMDHD1 LIPT1 NUDT6 CHEK2 TLN1 TMEM14B IRAK1 RIGI BLZF1 MICB PSMD6 TRIP10 CTBS RPF1 PSMD12 PARN SNTB2 SLC25A45 TMEM39A GLTP BTN3A3 ZNF621 IL2RB MTHFS SLC35B3
DERL2 ZNF165 SNRPB SLC22A1 TTC39A SURF1 SHMT1 HPS5 MTIF2 HSCB GTF2H2C OTUD7B SLC25A5 PRELID2 RFESD H2BC12 UBE2F JKAMP HERC5 BTN2A2 ZNF816 MSN PMEL NT5DC1 EMC6
PYGM ADSL WIPI1 LLPH DIMT1 TCIRG1 ARHGEF35 HLA-G SP140L CLYBL MTRF1L C10orf55 SERP1 CASP9 GCH1 CMC2 GALNT6 SMU1 COG2 TMEM256 LPP ERF PEX7 IL1R1 COL17A1
NBN SDSL LUZP1 TRAF3IP2 NEDD4 RAB5IF LIPA MAIP1 ADI1 MICA HLA-B NDUFB5 CMTM7 CD274 DHRS4L2 CERS2 ALG2 LARP4 OTULIN HSD17B12 STK38L ANAPC10 AAGAB SACK1G TM2D1
NUDT22 SLC50A1 PNO1 SH3D19 INSC TTC38 TMEM223 ARL5A DAD1 MBOAT1 SSH3 IMPA1 OAZ1 TMED7 RPP38 PPP1R42 DNAJC3 NFATC1 CRTAP PLAU TP53I13 CYBRD1 RRAS TAP1 PON2
IMMP1L TPRG1 WARS2 SWAP70 B3GALNT2 ZCCHC4 MGME1 NAGS GATAD1 TMEM87B FCF1 EXOSC1 UTRN HEXB ELF4 YIPF5 SDHAF3 UBE2D3 PEX19 GLO1 IMPA2 SURF4 HLA-E ITGB3BP MGST1
GLUD1 ITPRIPL2 TMEM267 ADPGK ETV7 CTAGE4 GALNT5 AJUBA IFITM2 TRMT112 PCYT1A TMEM38B DENND6A SGSH RNF115 PLEKHF1 PLEKHG6 PDE8A RMDN2 PRKAA1 RMDN1 HLA-A HK2 PLEKHA2 COA4
ATP6V1G1 MANEA DNPEP DBT GCNT4 RBIS ACP5 CXCL2 SERPINB6 BTBD19 CD200R1 PXN SLC17A9 MDFIC MGMT DNASE2 SPTSSA TCEA1 PTBP1 LTA4H PSME2 TFB2M FUBP3 RHOG PRRG4
ORMDL1 RFX5 RNF13 EGR2 CD55 GCLC EFCAB11 CD40 SRP54 ME1 EPB41L2 NFATC3 PRMT2IP CALCOCO2 ACP6 TMEM144 SLC25A24 PKN2 EMILIN2 PIH1D2 COA6 ASXL2 GSN BNIP2 RNFT1
RAPSN TNFRSF10C TMEM141 BCL2L13 TMEM64 C4orf36 ARRDC2 VASN NAMPTP1 FBXO7 KYAT3 NQO1 RXYLT1 GRSF1 LSM6 CENPQ MANF CORO6 RCL1 PIGW TBK1 LRRC8E SLC30A5 OPA3 IDE
PHLDB2 IFNGR1 OSMR FOSB IL17RE HSP90B1 RPP25L RUNX2 KRCC1 PAPSS2 MAN2A1 DNAJC24 TRPM7 TLCD2 FOSL1 CLINT1 RLIG1 ECHDC1 SLC44A4 SLC25A3 FRMD8 MCL1 EPHX2 SOAT1 CENPN
ZCWPW2 MT1X CBFB INPP4B CDC42BPG DHRS7 ICAM1 MTM1 RDH14 EEF1E1 RPA1 NAGA ANKRD42 LPAR6 UBE2A NOAZFP ACOX2 CYSTM1 NEXN TMCO1 CDK7 PARP12 SEC23IP MTO1 PFN1
RBPMS DYRK4 KDELR3 FZD5 TOB1 TMEM154 NDE1 VCL NHERF1 RIDA TMED4 PIK3C2A SDHB BAK1 SAR1B SLC16A3 SVIP SHLD2 MAP3K8 TMEM179B RBM47 LMAN2 QTRT2 TAF12 TFRC
AVEN PTAR1 NAMPT PAPLN PIGK AQP3 NAA20 OVOL2 METTL5 SYTL2 BST2 PPCDC METTL1 PPP6C MAP2K3 BAG2 CCNG1 C11ORF48 TP53I3 UFL1 OXA1L KCNK6 OXNAD1 CFAP44 USO1
TMEM41B TSNAX AEBP2 ZNF511 SPATA6 IKBKE SLC39A8 TOMM22 SEC61B ATP8B3 ANKRD40 PLBD1 C1GALT1 FNDC3B PYGL GOLPH3L EPHB4 STOM C6orf120 AGFG2 ZNF487 MR1 FUCA2 ABT1 ELMOD2
TMEM92 IFNLR1 COQ5 NDUFAF8 PTGS1 C2CD2 KANK1 CALU ECI1 FOXD2 CROT COX6C PLIN2 SMC5 ZNG1E SLC35F5 ZBTB1 OSGIN2 RHOH TOR1AIP2 FAM114A2 CRADD HLA-DPB1 CMTM8 HPD
GALM IL4R CATSPER3 TAF4B TSC22D4 RPP14 MBD2 AK7 METTL27 GTPBP8 TOM1L1 ZSCAN5A ACSM3 PGM2 G3BP1 ISY1 ITGA5 ENPP1 ASPH MIS18BP1 TM9SF2 LINC01465 SPSB2 TPCN1 FKBP5
TNFAIP8 LSM1 PLEKHF2 SLC26A2 MCEE FANK1 SCNN1A XPNPEP3 ACTR2 RBM3 ANXA3 ZMAT3 STYXL1 METTL21A RGS10 RP2 USP8 PERP UROD CAPN8 MSRB1 PATL2 TMEM51 LRBA C1D
HEATR5A USP40 ADHFE1 ADIPOR1 RANGRF CNN1 SLC30A6 ACP1 ZSWIM7 POLR1F KRT8 EIF3B DDB2 CTSZ PGM1 DDI2 ATP5PB ETV6 SLC66A3 SMPD2 C1orf174 NR3C1 RIN3 TIMM23 ATP23
CNBP COPS5 PPP4R1L ACTN1 ITGB7 NDUFS3 SNX3 ASB9 TWSG1 CD2AP NIFK LIMA1 SLC25A32 ICE2 COX17 NEK9 ARFGEF2 TRIM66 PGK1 VWA5A TRMT2B UTP3 DHX32 OSBPL9 GON7
CACUL1 TGFBR2 VRK2 PSMD5 ISCA2 HEXA NOP10 LGALS1 STAT5A COX14 URI1 CYP1B1 NFU1 IFITM1 MZT1 ADD3 EPSTI1 RNF125 ERGIC2 APOOL RNF6 RAMAC MKNK2 BECN1 CRIP1
PTS TPT1 YARS2 UFD1 CD63 PKN3 CLIC3 ZFY CPM BFAR SIX5 CCDC69 MRE11 MED11 MGAT1 ZFP36L1 COL6A3 TCTN3 MAK16 CNGA1 LIPH PSME1 SKAP2 SSPN RAB20
FBXO24 TST FAM117A HS1BP3 SYPL2 PYCARD APTX RBM7 RAB27A HTATIP2 ELL2 IQCH SEPHS2 VAMP8 IFRD2 CSRP1 ENOX2 DNAJC1 H3C6 ITPRID2 TRMT1L FBXO8 POGLUT3 ITGB6 EMC3
CES1 RIOK2 PRDX3 BANK1 DNAJA3 COMMD8 ZNF684 MRPL58 TTF2 TUBD1 STK24 NEK8 MPP7 DUT RRS1 CCDC59 LGALS3 NDUFB3 NPC1L1 ATP5MC3 MYH9 SRP68 DESI2 PLCG2 TAF13
ING3 PCGF5 GLMP TMEM214 PSMC1 DYNLT3 IFT25 SFR1 COX18 ATG10 SLFN11 RNLS MTERF3 TMEM143 BZW1 MCFD2 SNX2 PDIA6 MIPEP HAUS8 SWI5 CCNC SEM1 YME1L1 PSMB8
CWF19L1 TJAP1 GALNT7 TM9SF3 MAP3K11 C1orf53 PPP1CC SNTB1 HLA-DPA1 PRORP HSPE1 TNNC2 MALSU1 CPS1 ZDHHC6 EMB ROR2 C9 TESK2 LAMP1 DHODH PCNP DKC1 PMPCB ARFIP1
BTG3 C8orf76 PIGV CNIH4 PSTPIP2 CHAC2 CEP83 CCNDBP1 SLC2A4RG ATF1 POFUT2 CHIC2 NPHP3 TGFBI SWSAP1 ACTA2 CHST14 NMNAT1 RNF149 TPM2 H2AC21 RBMS2 DDX27 NIT2 ERMP1
OXR1 DCAF13 LAPTM4A USP53 SLC39A1 RBKS PRMT3 HEBP1 RTKN MTFMT DHFR PLPBP RETSAT DNAJC10 NFKB1 SHMT2 DEGS1 NRBF2 ABHD14B APOL6 NUS1 NIPAL2 CMC1 PCBD1 ETAA1
BAX JAGN1 TMTC3 BCAP31 DDX60 SLMAP ADAM9 ETS2 MIMS2 TMEM109 SMN1 CARNMT1 PCGF6 C1orf116 MYLK TOR4A DDX60L STX16 BRIX1 PPTC7 MIA2 TCF7 PLA2G4A GOLT1B CLDN23
TMBIM6 DBI CTSA UFSP1 LSM14A PRR5L RAG1 NR1H2 C21orf91 ITPR3 HMOX1 DHRS7B IMPACT HMBS CCDC68 SLC26A6 GSTM4 KLF9 NOP14 ISCU PDSS2 ERAP1 SLC8B1 ERLEC1 NOL7
C4orf33 TTC23 FUOM MAP3K1 ECE1 LYAR ORAI1 GLIPR1 EMP2 CIMAP1B MRS2 NECAP2 NANS ANKRD13A STOML2 PRKD3 TM7SF3 TAP2 PPIB NSL1 CD79B LRRFIP1 TOMM5 ABHD13 BORA
SLC1A5 DNAJC19 FAM120AOS NET1 CDC14B SMIM15 AOX1 SNX9 RHBDF2 C6orf62 MID1IP1 PPIF CALR PAWR RHOC RWDD1 LYN IER3IP1 GOLPH3 RNF144B SCO1 NDUFB8 AP4E1 ITGAV WWP1
DDOST ASS1 SECTM1 LATS2 CALCRL EIF4EBP3 TPI1 KRT10-AS1 TMX2 SOX13 FAM47E RIN1 IFI35 SUGT1 SOCS3 TIMMDC1 UBXN4 BTN3A2 IFIH1 SLC39A11 GLRX5 ARL6IP4 IER2 COL8A2 MAP3K5
CMTR2 SACM1L SLC38A2 RARS1 KIF1C CTAGE8 H2AC17 ICMT DEXI SNX17 GTF2H2 CDC27 ABRAXAS1 IFITM3 DYSF MITD1 ABCC3 SIVA1 PIR TMEM217 TANC1 TXNDC5 C6orf132 RB1 SYNGR2
PM20D2 DUSP6 DNAI3 TMC6 GHITM BTG2 DRG2 ITGA6 LYPLA1 SLC25A33 LRRC57 ATG5 CKS1B GNG12 WDR43 ALG13 STX17 ZNF394 H2AC11 POGLUT1 HIGD1A AKIRIN1 MMADHC MLKL NFATC2IP
PCBD2 MKNK1 RCC1 SUSD2 NT5E CFAP68 CAP1 FERMT1 PURB CCDC47 SLC25A16 SH3RF2 THOC6 ITPR2 ANP32B SPTLC3 CAPS2 IL18 PSMA2 CTNNAL1 MCRIP2 PPP4R2 CPD PIGF LSM5
TXNDC9 AIFM3 PABIR2 FLT3LG PTPN14 TAGLN2 ABHD3 GNL2 FRG1BP SLC39A14 IFIT1 HIBCH KRR1 HSPB1 SPG21 LTV1 CTSH NRTN H4C9 HERC6 TMX3 NDUFA1 WNK4 RAD51B SP100
COL27A1 DLD GBP2 CD302 ARHGAP24 IKBKB CDKN2B CISD2 NDUFB2 LYSMD3 ACAA2 GGCT AMMECR1 COL14A1 RAD21-AS1 SETD3 TMEM41A ADRB2 MT1E GTF3C3 TMEM128 ERI1 RBMS1 SPTY2D1 DNAJC21
GRN SOCS4 FAM91A1 RAP1A LTK RNASEH1 OGFRL1 UGP2 NUP107 VAMP5 SGK3 CFAP70 LXN AIMP1 NUDT5 GADD45B PRDX4 NABP1 ODR4 DDX54 TRMT6 MTRF1 ARHGEF5 ETS1 PDCD2
PLOD2 PSMA6 JTB UPP1 AIRIM IFI6 HDDC2 MSRB3 ZNG1A NAALADL2 CALML6 CCDC89 LCA5L FER1L6 LAMP3 TRABD2A ZDHHC7 PPP1CA BNC2 H1-4 SMIM12 GREB1L UQCC2 KCNN4 GPR160
PIGB FAM114A1 ZHX1-C8orf76 SLIRP CRYBG1 PDIA4 FRMD6 FLII TMED1 SYNE3 RABL3 TSN GPHRA GLRX3 BMP2K PIGY UEVLD PBX2 SIL1 PKIB MIS18A SIKE1 LTBR PSMA5 MGAT2
TPD52L1 ERP44 TBC1D1 ZNG1F ITCH SYTL1 KRIT1 RAB13 SEPTIN10 SLC25A20 CDC73 AHCYL1 ATP11B UQCRFS1 SRPX SMNDC1 TMEM71 TRMT11 TMEM236 MTFP1 CYBA PROCR OSTF1 KRT10 LIF
DCXR SLC24A1 TMEM263 PHYHD1 NPW TPM4 LACTB GPN3 ALDOA SMIM7 CDV3 SLC49A3 GLRX2

Gene list: Fetal_Brain_Female
